# ZBTB1 (zinc finger and BTB domain containing 1)

Organism: Homo sapiens
Source: ChEA3, GTEx co-expression library
Content: the 300 genes whose expression follows the factor's most closely across GTEx samples

Co-expressed genes (300):
NOL8, CGGBP1, WASHC4, NCOA3, ZBTB25, MITD1, ZNF292, FAM111A-DT, ICE2, DCAF17, TIAL1, ZC3H7A, LSM8, ZC3HAV1L, THOC2, FAM111A, WDFY1, TRPM7, ZNF234, ATM, ZCCHC7, ALG10B, TRAF1, HP1BP3, PDS5A,
U2SURP, KLHL9, ZNF718, POLK, TENT2, ZNF813, SOCS4, MRE11, DEK, PROX2, SWAP70, SCAF11, BTN2A3P, CASP8AP2, SLX4IP, ARHGAP17, UBR5, PRPF40A, PHC3, EIF2S3, EIF3E, NUP160, TAF1A, EED, CWC22,
MOB1A, RPS15A, UHRF2, RBM12B, RIC1, E2F5, EIF2D, JRKL, NIPBL, CD40, GABPA, PIK3CD-AS2, LRRC69, BCL2, ZNF26, NEMP1, PPIG, PRRC2C, MIS18BP1, CLEC2D, ZNF665, PPWD1, MDFIC, CEP44, TTF2,
RPL26, CEPT1, ANKRD49, DRAM2, SP100, ALG10, RPS3A, VPS13C, ZNF845, TRMT13, GUSBP2, TASOR, NOC3L, RPL23, ZZZ3, ZNF558, PRP4K, CTDSPL2, BUB3, CEP135, TRIM22, SP3, GSK3A, ZNF12, TAF1,
CCAR1, WDR11, TMEM243, RFTN1, SF3B1, ELK4, EEF1A1, PTAR1, ZNF90, IFIH1, ZNF84, LINC00996, ZNF765, POU2AF1, ELF1, PRKD3, TNFRSF13B, ZNF654, NR3C1, TNFAIP8, MTDH, ZNF808, ETAA1, TCEA1, RAD54B,
MAP3K7, ZNF850, NPAT, RBMX, ALG13, ZNF225, ZNF224, WDR36, STAG2, WBP2, LY75, DNAJC13, PAX5, ATP6V0C, ITGA4, HNRNPD, ZNF397, STAT1, DHX15, TMSB4X, EIF3H, RAD50, TAS2R20, GCC2-AS1, RAB3GAP2,
REST, NFKB1, CLECL1, IKZF2, ADNP, SYNCRIP, WDR5B, PHF3, RBM39, ZNF550, SRSF1, G3BP1, SMARCE1, NAPA, ANP32B, HPS3, MALT1, RPS25, FANCB, BLOC1S5, ZC3H11A, MLF2, PI4K2B, NPM1, ATP11C,
NUP205, BTLA, CD70, CDK13, TAS2R31, ZNF322, RPS23, AP3M1, OGT, TMEM267, HAUS3, CREB1, ANKRD33B, DUT, INVS, BIRC6, XPO1, RPL11, RPL23A, POLH, DNAJC5, RPL6, RPL12, RPL22, ZKSCAN3,
MTAP, LIMD1, LATS1, UBXN7, PIF1, TMPO, CCDC50, ZNF791, RNF213, MS4A1, VESTAR, TNFRSF13C, LSM14A, N4BP2L2, TRIM56, SMAD5, IRF4, FNBP4, KRIT1, SRSF3, XPC, PRIMPOL, PRKCZ, COX10-DT, RAD18,
KCNMB3, RPL7, RPL27A, ZNF572, CCDC14, ERAP1, STAP1, FBXO5, WDR75, RPLP0, PIN1, RPL19, RPS13, CBFB, TOLLIP, TGIF2, ZNF644, HMGN4, SNX2, BORA, METTL18, NPHP3, PGBD4, DDX18, ZCCHC8,
UBE2M, ENTPD1, RPL4, CD80, ZFP62, RPS2, ZNF852, TRA2B, SRSF7, CIITA, CHEK2, IFI16, RECQL, TAF2, EVI5L, ZCCHC9, CDK6, ABHD8, LRRK1, NUFIP2, MCOLN2, BTAF1, EIF4B, SLC30A6, QTRT2,
RPS27A, GOPC, MIR3142HG, EDEM1, RPL30, HLA-DOA, FUBP1, RPS6KL1, TMX1, TNPO1, TLR10, UBE2Z, ZNF678, ZC3H12C, IKZF3, CLEC17A, PTMA, EBI3, SLC16A1-AS1, CHD9, EIF2AK2, SON, HESX1, RPL5, ZER1
